# cyclin-dependent protein serine/threonine kinase regulator activity (GO:0016538)

Organism: Gallus gallus
Source: miEAA, GO Annotations indirect mature

microRNAs (1):
gga-miR-103-3p
